Set: mitochondrial outer membrane (GO:0005741)
Species: Caenorhabditis elegans
Database: WormEnrichr library GO Cellular Component 2018
Set type: genes annotated to a Gene Ontology cellular component

Genes (13):
ced-9, dct-1, F49E10.4, fis-1, fis-2, fzo-1, kmo-1, kmo-2, lgg-1, moma-1, pdr-1, tspo-1, wdr-23
